ATP diphosphatase activity
Homo sapiens, Gene Ontology annotations

Catalysis of the reaction: ATP + H2O = AMP + H+ + diphosphate.

Identifier: GO:0047693
Synonyms: adenosine triphosphate pyrophosphatase activity; ATP diphosphohydrolase (diphosphate-forming); ATP pyrophosphatase activity
Parent terms: is a nucleoside triphosphate diphosphatase activity
Aspect: molecular function
Evidence codes: EXP inferred from experiment; IDA direct assay; IEA electronic annotation

Genes annotated directly (3):
- ENPP1 (ectonucleotide pyrophosphatase/phosphodiesterase 1): enables, EXP PMID:25344812; EXP PMID:28011303; IEA
- ENPP3 (ectonucleotide pyrophosphatase/phosphodiesterase 3): enables, EXP PMID:29717535; IEA
- NUDT1 (nudix hydrolase 1): enables, IDA PMID:10373420
